# negative regulation of vitamin D biosynthetic process

Organism: Sus scrofa
Source: Gene Ontology annotations
Aspect: biological process
Evidence codes: IEA electronic annotation

Any process that decreases the rate, frequency or extent of a vitamin D biosynthetic process. Vitamin D biosynthesis is the chemical reactions and pathways resulting in the formation of vitamin D, any of a group of related, fat-soluble compounds that are derived from delta-5,7 steroids and play a central role in calcium metabolism. Specific forms of vitamin D include calciferol (ergocalciferol; vitamin D2) and cholecalciferol (calciol; vitamin D3).

Genes annotated directly (3):
- NFKB1 (nuclear factor kappa B subunit 1): involved in, IEA
- SNAI2 (snail family transcriptional repressor 2): involved in, IEA
- SNAI1 (snail family transcriptional repressor 1): involved in, IEA

Identifier: GO:0010957
Parent terms: is a negative regulation of steroid biosynthetic process; is a negative regulation of vitamin metabolic process; is a regulation of vitamin D biosynthetic process
Regulates: negatively regulates vitamin D biosynthetic process
